GO term: regulation of mitotic nuclear division
Species: Danio rerio
Database: Gene Ontology annotations
Description: Any process that modulates the frequency, rate or extent of mitosis.
Identifier: GO:0007088
Synonyms: regulation of mitosis
Parent terms: is a regulation of mitotic cell cycle; is a regulation of cell cycle process; is a regulation of nuclear division
Regulates: regulates mitotic nuclear division
Child terms with annotated genes: negative regulation of mitotic nuclear division (12); positive regulation of mitotic nuclear division (5); regulation of mitotic cell cycle spindle assembly checkpoint (2)
Aspect: biological process
Evidence codes: IBA biological aspect of ancestor; IEA electronic annotation; IMP mutant phenotype; ISS sequence or structural similarity

Genes annotated directly (8):
- bora (bora aurora kinase A activator): involved in, ISS; IBA
- dis3l2 (DIS3 like 3'-5' exoribonuclease 2): acts upstream of or within, IMP PMID:40500755
- ewsr1a (EWS RNA binding protein 1a): acts upstream of or within, IMP PMID:27557633
- fbxo43 (F-box protein 43): involved in, IEA; IBA
- fbxo5 (F-box protein 5): involved in, IEA
- mki67 (marker of proliferation Ki-67): involved in, IBA
- pdcd2 (programmed cell death 2): acts upstream of or within, IMP PMID:22800338
- ube2ib (ubiquitin-conjugating enzyme E2Ib): acts upstream of or within, IMP PMID:17035631

Further genes annotated to more specific terms (18):
bub1bb, bub1ba, anapc7, anapc5, ndc80, nme6, anapc15, kntc1, znf207b, ttk, epgn, zwilch, znf207a, tgfa, bub1, tex14, spdl1, btc
